Disease: endometrial carcinoma
Species: Drosophila melanogaster
Database: Alliance of Genome Resources disease annotations
Description: A endometrial cancer that is located in the tissue lining the uterus.
Identifier: DOID:2871
Synonyms: carcinoma of endometrium; carcinoma of the endometrium; endometrial carcinomas; endometrioid carcinoma of female reproductive system; endometrium carcinoma; endometrium carcinomas
Parent terms: is a endometrial cancer; is a carcinoma
Child terms with annotated genes: uterine corpus endometrial carcinoma (1); Endometrioid Carcinomas (19)
Evidence codes: IEA electronic annotation

Associated genes (60):
- drk (downstream of receptor kinase): marker via orthology, IEA based on GRB2 (Hsa)
- dpp (decapentaplegic): marker via orthology, IEA based on BMP4 (Hsa)
- Cdk2 (Cyclin-dependent kinase 2): marker via orthology, IEA based on CDK2 (Hsa)
- Raf (Raf oncogene): implicated via orthology, IEA based on BRAF (Hsa)
- Egfr (Epidermal growth factor receptor): marker via orthology, IEA based on EGFR (Hsa), ERBB2 (Hsa), ERBB3 (Hsa), ERBB4 (Hsa)
- CAH7 (Carbonic anhydrase 7): marker via orthology, IEA based on CA9 (Hsa)
- CycE (Cyclin E): marker via orthology, IEA based on CCNE1 (Hsa)
- run (runt): implicated via orthology, IEA based on RUNX3 (Hsa)
- HDAC3 (Histone deacetylase 3): marker via orthology, IEA based on HDAC3 (Hsa)
- 14-3-3zeta (14-3-3zeta): marker via orthology, IEA based on SFN (Hsa)
- Pkc53E (Protein C kinase 53E): marker via orthology, IEA based on PRKCA (Hsa)
- aurA (aurora A): marker via orthology, IEA based on AURKA (Hsa); IEA based on AURKB (Hsa)
- Np (Notopleural): marker via orthology, IEA based on ST14 (Hsa)
- SPARC (Secreted protein, acidic, cysteine-rich): implicated via orthology, IEA based on SPARC (Hsa)
- Fak (Focal adhesion kinase): marker via orthology, IEA based on PTK2 (Hsa)
- Bsg (Basigin): marker via orthology, IEA based on BSG (Hsa)
- RunxB (Runt related B): implicated via orthology, IEA based on RUNX3 (Hsa)
- Pten (Phosphatase and tensin homolog): implicated via orthology, IEA based on PTEN (Hsa)
- shf (shifted): marker via orthology, IEA based on WIF1 (Hsa)
- Det (Deterin): marker via orthology, IEA based on BIRC5 (Hsa)
- inaC (inactivation no afterpotential C): marker via orthology, IEA based on PRKCA (Hsa)
- tai (taiman): marker via orthology, IEA based on NCOA1 (Hsa)
- dap (dacapo): marker via orthology, IEA based on CDKN1B (Hsa)
- Pi3K21B (Pi3K21B): implicated via orthology, IEA based on PIK3R1 (Hsa)
- CG4467 (uncharacterized protein): marker via orthology, IEA based on LNPEP (Hsa); IEA based on ERAP1 (Hsa)
- Ras85D (Ras oncogene at 85D): implicated via orthology, IEA based on KRAS (Hsa) | marker via orthology, IEA based on HRAS (Hsa)
- Tes (Testin): marker via orthology, IEA based on TES (Hsa)
- arm (armadillo): implicated via orthology, IEA based on CTNNB1 (Hsa)
- Tsp66E (Tetraspanin 66E): marker via orthology, IEA based on CD82 (Hsa)
- Eno (Enolase): marker via orthology, IEA based on ENO2 (Hsa)
- lok (loki): implicated via orthology, IEA based on CHEK2 (Hsa)
- Smr (Smrter): marker via orthology, IEA based on NCOR2 (Hsa)
- Apc (APC-like): implicated via orthology, IEA based on APC (Hsa)
- rl (rolled): marker via orthology, IEA based on MAPK1 (Hsa), MAPK3 (Hsa)
- htl (heartless): implicated via orthology, IEA based on FGFR2 (Hsa)
- sgg (shaggy): marker via orthology, IEA based on GSK3B (Hsa)
- scro (scarecrow): implicated via orthology, IEA based on NKX2-1 (Hsa)
- gskt (gasket): marker via orthology, IEA based on GSK3B (Hsa)
- Apc2 (Adenomatous polyposis coli 2): implicated via orthology, IEA based on APC (Hsa)
- Daxx (Daxx-like protein): marker via orthology, IEA based on DAXX (Hsa)
- Actbeta (Activin-beta): marker via orthology, IEA based on INHBA (Hsa)
- Pvr (PDGF- and VEGF-receptor related): marker via orthology, IEA based on PDGFRA (Hsa), PDGFRB (Hsa); IEA based on KDR (Hsa)
- ATP7 (ATP7): marker via orthology, IEA based on ATP7B (Hsa)
- PolE1 (DNA polymerase epsilon subunit 1): implicated via orthology, IEA based on POLE (Hsa)
- p53 (p53): implicated via orthology, IEA based on Tp53 (Rno) | marker via orthology, IEA based on TP53 (Hsa)
- Sb (Stubble): marker via orthology, IEA based on ST14 (Hsa)
- RunxA (Runt related A): implicated via orthology, IEA based on RUNX3 (Hsa)
- CAH9 (Carbonic anhydrase 9): marker via orthology, IEA based on CA9 (Hsa)
- Med (Medea): marker via orthology, IEA based on SMAD4 (Hsa) | implicated via orthology, IEA based on SMAD4 (Hsa)
- Timp (Tissue inhibitor of metalloproteases): marker via orthology, IEA based on TIMP1 (Hsa), TIMP2 (Hsa), TIMP4 (Hsa)
- Wnt2 (Wnt oncogene analog 2): marker via orthology, IEA based on WNT4 (Hsa)
- Jra (Jun-related antigen): marker via orthology, IEA based on JUN (Hsa)
- Nos (Nitric oxide synthase): marker via orthology, IEA based on NOS3 (Hsa)
- Wnt5 (Wnt oncogene analog 5): marker via orthology, IEA based on WNT5A (Hsa)
- CycB (Cyclin B): marker via orthology, IEA based on CCNB1 (Hsa)
- bnl (branchless): marker via orthology, IEA based on FGF7 (Hsa)
- CG5849 (uncharacterized protein): marker via orthology, IEA based on ERAP1 (Hsa)
- eg (eagle): marker via orthology, IEA based on ESR1 (Hsa)
- btl (breathless): implicated via orthology, IEA based on FGFR2 (Hsa)
- CG31343 (uncharacterized protein): marker via orthology, IEA based on ERAP1 (Hsa)

Further genes annotated to more specific terms (14):
CG33178, osa, RnrS, Mgstl, Ccm3, Hasp, Axn, fw, CG32536, foxo, CG41520, Sf3b1, CG33177, TSG101
